Organism: Nakaseomyces glabratus CBS 138
Source: Gene Ontology annotations
Aspect: biological process
Evidence codes: IEA electronic annotation; IMP mutant phenotype

Genes annotated directly (2):
- ECM7 (Ecm7p): acts upstream of or within, IMP PMID:21252230
- CAGL0J01870g: acts upstream of or within, IEA

Further genes annotated to more specific terms (5):
- CAGL0I04312g
- CAGL0A00517g
- CCH1
- CAGL0E05940g
- MID1 (Mid1p)

GO term: calcium ion transport
The directed movement of calcium (Ca) ions into, out of or within a cell, or between cells, by means of some agent such as a transporter or pore.
Identifier: GO:0006816
Synonyms: calcium transport
Parent terms: is a metal ion transport
Child terms with annotated genes: calcium ion import (3); calcium ion transmembrane transport (6); calcium ion import into cytosol (3)
